Organism: Homo sapiens
Source: miEAA, GO Annotations indirect mature

microRNAs (4):
- hsa-miR-615-3p
- hsa-miR-186-5p
- hsa-miR-183-5p
- hsa-miR-196a-5p

microRNA set: regulation of ERAD pathway (GO:1904292)
